microautophagy
Rattus norvegicus, Gene Ontology annotations

A type of autophagy where cytosolic components are ingested by late endosomes, lysosomes or yeast-type lytic vacuoles by direct invagination of the compartment membrane without prior sequestration into an autophagosome. The engulfing membranes fuse, resulting in the lysosomal delivery of the cargo wrapped in a single membrane derived from the invaginated lysosomal membrane.

Identifier: GO:0016237
Parent terms: is a autophagy
Child terms with annotated genes: piecemeal microautophagy of the nucleus (15); late endosomal microautophagy (4)
Aspect: biological process
Evidence codes: IEA electronic annotation; IMP mutant phenotype; ISO sequence orthology; ISS sequence or structural similarity

Genes annotated directly (3):
- Atg16l1 (autophagy related 16-like 1): involved in, IEA; ISO
- Atg4b (autophagy related 4B, cysteine peptidase): involved in, ISO
- Zfp418 (zinc finger protein 418): involved in, IMP PMID:33249983; ISS; IEA; ISO

Further genes annotated to more specific terms (18):
- Atg12 (autophagy related 12)
- Atg13 (autophagy related 13)
- Atg2a (autophagy related 2A)
- Atg2b (autophagy related 2B)
- Atg4d (autophagy related 4D, cysteine peptidase)
- Atg5 (autophagy related 5)
- Atg7 (autophagy related 7)
- Atg9a (autophagy related 9A)
- Atg9b (autophagy related 9B)
- Haus8l2 (HAUS augmin-like complex, subunit 8 like 2)
- Hspa8 (heat shock protein family A (Hsp70) member 8)
- Rb1cc1 (RB1-inducible coiled-coil 1)
- Snx7 (sorting nexin 7)
- Ulk1 (unc-51 like autophagy activating kinase 1)
- Ulk2 (unc-51 like autophagy activating kinase 2)
- Ulk3 (unc-51 like kinase 3)
- Vps4a (vacuolar protein sorting 4 homolog A)
- Vps4b (vacuolar protein sorting 4 homolog B)
